microRNA set: ZNF442
Species: Homo sapiens
Database: miEAA, miRTarBase mature

microRNAs (31):
- hsa-miR-3158-5p
- hsa-miR-17-3p
- hsa-miR-1272
- hsa-miR-6849-3p
- hsa-miR-1322
- hsa-miR-8087
- hsa-miR-129-2-3p
- hsa-miR-6752-3p
- hsa-miR-4684-5p
- hsa-miR-3682-3p
- hsa-miR-6886-3p
- hsa-miR-298
- hsa-miR-4518
- hsa-miR-6827-3p
- hsa-miR-340-3p
- hsa-miR-129-1-3p
- hsa-miR-6771-3p
- hsa-miR-1205
- hsa-miR-580-5p
- hsa-miR-3664-3p
- hsa-miR-6743-3p
- hsa-miR-4649-3p
- hsa-miR-1184
- hsa-miR-3200-5p
- hsa-miR-671-5p
- hsa-miR-4293
- hsa-miR-1266-5p
- hsa-miR-6079
- hsa-miR-335-5p
- hsa-miR-4517
- hsa-miR-6828-5p
